Set: PKD1
Organism: Homo sapiens
Source: Harmonizome dataset KEA Substrates of Kinases
Set type: kinase
Association: substrate-kinase associations from low-throughput or high-throughput phosphoproteomics data
Measurement: association by data aggregation
polycystic kidney disease 1 (autosomal dominant). This gene encodes a member of the polycystin protein family. The encoded glycoprotein contains a large N-terminal extracellular region, multiple transmembrane domains and a cytoplasmic C-tail. It is an integral membrane protein that functions as a regulator of calcium permeable cation channels and intracellular calcium homoeostasis. It is also involved in cell-cell/matrix interactions and may modulate G-protein-coupled signal-transduction pathways. It plays a role in renal tubular development, and mutations in this gene cause autosomal dominant polycystic kidney disease type 1 (ADPKD1). ADPKD1 is characterized by the growth of fluid-filled cysts that replace normal renal tissue and result in end-stage renal failure. Splice variants encoding different isoforms have been noted for this gene. Also, six pseudogenes, closely linked in a known duplicated region on chromosome 16p, have been described. [provided by RefSeq, Oct 2008] (NCBI Entrez Gene Database, 5310)
Link: http://www.ncbi.nlm.nih.gov/gene/5310

Genes (29):
ACTN1, ATF7IP, BCAR1, CDH1, COL2A1, CTNNA1, CTNNB1, DES, FN1, HDAC7, HSPB1, JAK2, JUP, KRT18, KRT8, PI4KB, PKD1, PKD2, PPP1R14A, PRKD1, PTK2, PXN, RGS7, RIN1, SIAH1,
SRC, TLN1, VCL, VIM
